Organism: Homo sapiens
Source: Enrichr library HuBMAP ASCT plus B augmented w RNAseq Coexpression
Set type: marker genes of a cell type
Resource: https://hubmapconsortium.github.io/ccf-asct-reporter/

Genes (98):
- ELAVL3 (ELAV like RNA binding protein 3)
- SCN2B (sodium voltage-gated channel beta subunit 2)
- PDZRN4 (PDZ domain containing ring finger 4)
- VWC2 (von Willebrand factor C domain containing 2)
- KCNA4 (potassium voltage-gated channel subfamily A member 4)
- CLVS2 (clavesin 2)
- SHISA6 (shisa family member 6)
- PLP1 (proteolipid protein 1)
- DUSP26 (dual specificity phosphatase 26)
- TCEAL6 (transcription elongation factor A like 6)
- AMER2 (APC membrane recruitment protein 2)
- RBFOX1 (RNA binding fox-1 homolog 1)
- SPHKAP (SPHK1 interactor, AKAP domain containing)
- HTR5A (5-hydroxytryptamine receptor 5A)
- GRIK3 (glutamate ionotropic receptor kainate type subunit 3)
- CAMK2A (calcium/calmodulin dependent protein kinase II alpha)
- DLG2 (discs large MAGUK scaffold protein 2)
- SYNDIG1 (synapse differentiation inducing 1)
- STMN2 (stathmin 2)
- LRRC3B (leucine rich repeat containing 3B)
- PAK5 (p21 (RAC1) activated kinase 5)
- IGSF21 (immunoglobin superfamily member 21)
- NTRK3 (neurotrophic receptor tyrosine kinase 3)
- HMGCLL1 (3-hydroxy-3-methylglutaryl-CoA lyase like 1)
- PHF24 (PHD finger protein 24)
- CDH22 (cadherin 22)
- FAIM2 (Fas apoptotic inhibitory molecule 2)
- GRIA1 (glutamate ionotropic receptor AMPA type subunit 1)
- SNAP91 (synaptosome associated protein 91)
- ADGRA1 (adhesion G protein-coupled receptor A1)
- CA10 (carbonic anhydrase 10 (inactive))
- ADCY5 (adenylate cyclase 5)
- RAB3C (RAB3C, member RAS oncogene family)
- ATP1A2 (ATPase Na+/K+ transporting subunit alpha 2)
- GRM5 (glutamate metabotropic receptor 5)
- CTNND2 (catenin delta 2)
- WSCD2 (WSC domain sialate O sulfotransferase 2)
- RIMBP2 (RIMS binding protein 2)
- PLPPR4 (phospholipid phosphatase related 4)
- GRIA4 (glutamate ionotropic receptor AMPA type subunit 4)
- GAP43 (growth associated protein 43)
- LRFN5 (leucine rich repeat and fibronectin type III domain containing 5)
- GABRB2 (gamma-aminobutyric acid type A receptor subunit beta2)
- SLCO1C1 (solute carrier organic anion transporter family member 1C1)
- NCAM1 (neural cell adhesion molecule 1)
- OPCML (opioid binding protein/cell adhesion molecule like)
- GRM3 (glutamate metabotropic receptor 3)
- ATP1B2 (ATPase Na+/K+ transporting subunit beta 2)
- HHATL (hedgehog acyltransferase like)
- ADCYAP1R1 (ADCYAP receptor type I)
- KCNIP1 (potassium voltage-gated channel interacting protein 1)
- CDH20 (cadherin 20)
- ASTN1 (astrotactin 1)
- CADM2 (cell adhesion molecule 2)
- TMEM196 (transmembrane protein 196)
- TMEM132C (transmembrane protein 132C)
- GABRG1 (gamma-aminobutyric acid type A receptor subunit gamma1)
- SLC6A1 (solute carrier family 6 member 1)
- CNTN4 (contactin 4)
- ADCY8 (adenylate cyclase 8)
- CNTFR (ciliary neurotrophic factor receptor)
- MMD2 (monocyte to macrophage differentiation associated 2)
- SEZ6L (seizure related 6 homolog like)
- TCEAL5 (transcription elongation factor A like 5)
- ADGRB3 (adhesion G protein-coupled receptor B3)
- RGS7BP (regulator of G protein signaling 7 binding protein)
- AQP4 (aquaporin 4)
- PTPRT (protein tyrosine phosphatase receptor type T)
- CADM3 (cell adhesion molecule 3)
- ZNF536 (zinc finger protein 536)
- CNTN6 (contactin 6)
- TCEAL2 (transcription elongation factor A like 2)
- MAGEE2 (MAGE family member E2)
- PTPN5 (protein tyrosine phosphatase non-receptor type 5)
- GRIA2 (glutamate ionotropic receptor AMPA type subunit 2)
- LRRTM1 (leucine rich repeat transmembrane neuronal 1)
- ST8SIA3 (ST8 alpha-N-acetyl-neuraminide alpha-2,8-sialyltransferase 3)
- CADPS (calcium dependent secretion activator)
- ASIC2 (acid sensing ion channel subunit 2)
- KCNA2 (potassium voltage-gated channel subfamily A member 2)
- MAPK4 (mitogen-activated protein kinase 4)
- CTNNA3 (catenin alpha 3)
- FAM107A (family with sequence similarity 107 member A)
- BRINP1 (BMP/retinoic acid inducible neural specific 1)
- SYNPR (synaptoporin)
- LRRC4C (leucine rich repeat containing 4C)
- LSAMP (limbic system associated membrane protein)
- SORCS3 (sortilin related VPS10 domain containing receptor 3)
- SPARCL1 (SPARC like 1)
- C11orf87 (chromosome 11 open reading frame 87)
- LRRTM3 (leucine rich repeat transmembrane neuronal 3)
- NTRK2 (neurotrophic receptor tyrosine kinase 2)
- GRIA3 (glutamate ionotropic receptor AMPA type subunit 3)
- GRIN2A (glutamate ionotropic receptor NMDA type subunit 2A)
- LY6H (lymphocyte antigen 6 family member H)
- OLFM3 (olfactomedin 3)
- NRXN1 (neurexin 1)
- CNTN2 (contactin 2)

Gene set: Inh L1-2 Sst Ccnjl (id:278)
